Gene set: Cul4-RING E3 ubiquitin ligase complex
Species: Homo sapiens
Database: Enrichr library Jensen COMPARTMENTS
Set type: proteins located in a subcellular compartment
Resource: http://compartments.jensenlab.org/

Genes (24):
- CDKN1B (cyclin dependent kinase inhibitor 1B)
- CRBN (cereblon)
- CUL4A (cullin 4A)
- CUL4B (cullin 4B)
- DCAF10 (DDB1 and CUL4 associated factor 10)
- DCAF11 (DDB1 and CUL4 associated factor 11)
- DCAF12 (DDB1 and CUL4 associated factor 12)
- DCAF13 (DDB1 and CUL4 associated factor 13)
- DCAF16 (DDB1 and CUL4 associated factor 16)
- DCAF17 (DDB1 and CUL4 associated factor 17)
- DCAF5 (DDB1 and CUL4 associated factor 5)
- DCAF6 (DDB1 and CUL4 associated factor 6)
- DCAF7 (DDB1 and CUL4 associated factor 7)
- DCAF8 (DDB1 and CUL4 associated factor 8)
- DDB1 (damage specific DNA binding protein 1)
- DDB2 (damage specific DNA binding protein 2)
- DTL (denticleless E3 ubiquitin protein ligase adapter)
- ERCC8 (ERCC excision repair 8, CSA ubiquitin ligase complex subunit)
- FBXW5 (F-box and WD repeat domain containing 5)
- GLMN (glomulin)
- PLRG1 (pleiotropic regulator 1)
- RBX1 (ring-box 1)
- RNF7 (ring finger protein 7)
- TRPC4AP (transient receptor potential cation channel subfamily C member 4 associated protein)
